Organism: Homo sapiens
Source: ChEA3 tissue library, breast
Content: genes co-expressed with the factor in samples of this tissue

Co-expressed genes (300):
TYW5, CA5A, ZNF283, TMEM192, SAG, RNF125, AC156455.2, ZNF765, ZNF383, DRAXIN, C2orf81, TMEM236, RP11-111M22.2, MTO1, LRRC57, ZNF674, KCTD19, ZNF891, SLC35E3, ZNF766, GEMIN6, ZNF793, NANOG, ZNF714, RPS6KA5,
UNC13C, MORN3, TMEM116, PPP5D1P, ABRAXAS1, LRRC2, ZNF713, AGO3, ZNF829, CA5B, HINFP, CYP20A1, NKAP, FRRS1L, CHST6, IDO2, CATSPERG, ZNF506, THAP6, HELB, AP4S1, SMIM31, ALG11, ZNF554, CNR2,
OR7D2, ATP6V0A2, ZNF490, TMEM266, CTD-2521M24.4, GABPB2, ZNF726, SLC26A8, ZNF850, DNAL1, ZNF154, ZNF566, HYKK, OLA1P3, MCF2L2, TCF23, RP11-169L17.3, SNX29P2, GALR1, ZFP14, SLC7A14, ABHD18, ZBTB25, METTL2B, ZNF665,
RP11-15G8.1, SCAI, C2orf92, CFAP221, RP11-44F14.1, SCN3B, CCDC30, ZNF556, TVP23C, RP11-307A17.2, ZNF225, ZNF677, ACOT11, PSPN, NPFFR1, CHST12, NMNAT1, SLC16A10, ZNF445, UQCRHL, BNIP3P28, KCNG4, SEC14L6, EFCAB11, ZNF844,
C5AR2, RP11-455G16.1, PIGP, IZUMO1, YAF2, FAM227A, FAAP24, PAPOLG, RP11-286N22.8, ZNF716, ZNF562, XPNPEP3, ZNF396, RP11-339B9.1, HAP1, KCNJ14, CCR4, FGF13, MTRFR, LRIG2, LRRC74B, DACT3, PCBD2, ZNF774, SCLY,
ORAI2, FAM153B, ZNF519, ASPA, CYB5R5, CCDC38, CRYBB2P1, CSPG4P12, WHAMM, FBXO48, CYP3A5, DDX50P1, CCNB3P1, SCAND2P, ZNF268, MEIOC, MRLN, BCL2L15, SLC36A2, GPR82, KCNV1, KIR3DX1, NOS1, CNKSR3, DDX25,
ATP1A4, MPLKIP, LILRA2, OPA3, ZNF321P, ZNF483, CROCCP3, SLC51A, KLRD1, PEAK1, ZNF549, ZNF568, YIPF4, ZKSCAN3, RPLP0P2, LRTOMT, ZNF8, TOGARAM2, INTS6, LINC02210, SPRYD4, ZNF611, LRRC19, ZNF100, ZNF429,
RAD51D, ZNF345, AICDA, UBXN2A, TRMT9B, RILPL2, RNFT2, ACBD7, NLRP12, INO80C, RASEF, OR51E2, RASGRP3, AGBL4, ZNF724, SMAD2, TCEANC2, RP11-617J18.1, DAPK2, ZNF738, ARHGAP28, GPALPP1, NPAP1, CLNK, ALG14,
ATP6AP1L, RP11-586D19.1, SLC25A34, ASB3, CHRNA7, CRPPA, AC073065.3, NOPCHAP1, NSRP1, MMS22L, RP11-266I3.1, ZNF385C, ANKRD45, TPTE2P2, POU5F2, ZNF37A, TSPAN10, RPP14, LPO, FBXW10, NOL9, RP11-58E21.1, CLLU1, ZNF347, RSPH3,
ATCAY, WTIP, FRK, SLC6A20, ZNF280D, KIF6, BCL2L14, SLFN12L, PTGES3L, MAP3K15, USP8, ZNF382, KCNA7, ABHD1, PNLIPRP1, ZNF675, GMEB1, RP11-2I17.1, MTFMT, DNAI4, MITD1, ZNF546, OTOA, TERB1, ZNF99,
AL354828.2, ODF2L, MTCO1P25, GTF2IP7, CRX, AGBL1, LCTL, CCL16, CCDC125, MYLK3, ZNF101, TCAF2, RP1-296G17.3, TMEM212, PCDHGA8, YWHAQP5, AC111200.2, PKNOX1, RP11-308D16.2, TBC1D32, SLC4A5, INTU, GTF2IRD2, LYRM7, MBD5,
CLN5, ZRANB3, KIAA2012, AC110926.4, AC008072.1, HAUS3, DRC8, SULT1B1, MS4A10, LRP2BP, RP11-1016B18.1, PRND, RPAP2, RP11-10O17.1, ATXN3, KPNA5, MAS1, HRH4, MAPKAPK5, SLC24A4, CYSLTR1, RILPL1, AFG2A, DCDC1, GSG1

Transcription factor: ZNF430 (zinc finger protein 430)
